Organism: Rattus norvegicus
Source: miEAA, GO Annotations indirect mature

microRNAs (9):
rno-miR-216a-5p, rno-miR-132-3p, rno-miR-21-3p, rno-miR-212-3p, rno-miR-21-5p, rno-miR-351-5p, rno-miR-26b-5p, rno-miR-144-3p, rno-miR-26a-5p

microRNA set: Schmidt-Lanterman incisure (GO:0043220)
